Compounds and their targets, DGIdb
Organism: Homo sapiens

PHA-568487: CHRNA7 (TTD)
BMS-933043: CHRNA7 (TTD)
RMG-40083: CHRNA7 (TTD)
R4996: CHRNA7 (TTD)
MEM 63908: CHRNA7 (TdgClinicalTrial)
ABT-107: CHRNA7 (agonist; ChEMBL)
APN1125: CHRNA7 (agonist; ChEMBL)
ND0801: CHRNA7 (agonist; ChEMBL)
SSR180711: CHRNA7 (agonist; ChEMBL, DTC)
AZD0328: CHRNA7 (agonist; ChEMBL, GuideToPharmacology)
PHA-543613: CHRNA7 (agonist; ChEMBL, GuideToPharmacology)
AQW051: CHRNA7 (agonist; ChEMBL, GuideToPharmacology, TTD)
ENCENICLINE: CHRNA7 (agonist; ChEMBL, GuideToPharmacology, TTD, TdgClinicalTrial)
ABT-126: CHRNA7 (agonist; ChEMBL, TTD)
GTS-21: CHRNA7 (agonist; ChEMBL, TTD, TdgClinicalTrial)
TC-6987: CHRNA7 (agonist; ChEMBL, TTD, TdgClinicalTrial)
[3H]AZ11637326: CHRNA7 (agonist; GuideToPharmacology)
PSAB-OFP: CHRNA7 (agonist; GuideToPharmacology)
4BP-TQS: CHRNA7 (agonist; GuideToPharmacology)
PHA-709829: CHRNA7 (agonist; GuideToPharmacology)
PNU-282987: CHRNA7 (agonist; GuideToPharmacology)
[3H]A-585539: CHRNA7 (agonist; GuideToPharmacology)
A-582941: CHRNA7 (agonist; GuideToPharmacology)
α-CONOTOXIN IMI: CHRNA7 (inhibitor; GuideToPharmacology)
α-CONOTOXIN ARIB: CHRNA7 (inhibitor; GuideToPharmacology)
METHYLLYCACONITINE: CHRNA7 (inhibitor; GuideToPharmacology)
PNU-120596: CHRNA7 (modulator; DTC, GuideToPharmacology)
JNJ1930942: CHRNA7 (modulator; GuideToPharmacology)
LY2087101: CHRNA7 (modulator; GuideToPharmacology); CHRNA2 (modulator; GuideToPharmacology); CHRNA4 (modulator; GuideToPharmacology)
A-867744: CHRNA7 (modulator; GuideToPharmacology); CHRNA3 (blocker; GuideToPharmacology); CHRNA4 (blocker; GuideToPharmacology)
BNC375: CHRNA7 (modulator; GuideToPharmacology, TTD)
BNC-210: CHRNA7 (negative modulator; ChEMBL)
AVL-3288: CHRNA7 (positive modulator; ChEMBL, TTD)
JNJ-39393406: CHRNA7 (positive modulator; ChEMBL, TTD)
[3H]METHYLLYCACONITINE: CHRNA9 (inhibitor; GuideToPharmacology); CHRNA10 (inhibitor; GuideToPharmacology)
RGIA4: CHRNA9 (inhibitor; GuideToPharmacology); CHRNA10 (inhibitor; GuideToPharmacology)
SUVN-911: CHRNB2 (TTD); CHRNA4 (inhibitor; GuideToPharmacology)
TEBANICLINE TOSYLATE: CHRNB2 (agonist; ChEMBL); CHRNA4 (agonist; ChEMBL)
CP-601927: CHRNB2 (agonist; ChEMBL); CHRNA4 (agonist; ChEMBL); CHRNA2 (agonist; GuideToPharmacology)
ISPRONICLINE: CHRNB2 (agonist; ChEMBL, TdgClinicalTrial); CHRNA4 (agonist; ChEMBL, TdgClinicalTrial)
